C1QTNF9 (Homo sapiens): relations recorded in MSigDB transcription factor motif sets

C1QTNF9 has its expression controlled by MAZ; OR5I1.